Organism: Homo sapiens
Source: Enrichr library Rummagene kinases
Set type: gene sets mined from supplementary tables of open-access papers
Resource: https://rummagene.com/

Genes (233):
ABO, ACADM, ACP3, ADAM17, ADAM33, ADH1A, ADH1B, ADH1C, ADH5, ADK, AKR1B1, AKR1C1, AKR1C2, AKR1C3, AKR1C4, AKT2, ALB, ALDH2, AMD1, ANXA5, APOA2, AR, AURKA, BACE1, BCAT2,
BCHE, BCL2L1, BIRC7, BIRC8, BLVRB, BMP2, CA1, CA2, CASP1, CASP3, CASP7, CBR1, CCNA2, CCNT1, CDK2, CDK6, CES1, CES1P1, CHEK1, CHIT1, CMA1, CRABP2, CSK, CTNNA1, CTSB,
CTSF, CTSK, CTSS, CYP2C18, CYP2C19, CYP2C9, DCK, DHFR, DHFR2, DHODH, DPEP1, DPP4, DUSP6, EGFR, EIF4E, ELANE, EPHB4, EPHX2, ERBB4, ESR1, ESRRA, ESRRG, F10, F11, F2,
F7, FABP3, FABP4, FABP5, FABP5P3, FABP6, FABP7, FECH, FGFR1, FGFR2, FKBP1A, FKBP1B, FKBP1C, FKBP3, FNTA, FOLH1, FOLH1B, GART, GC, GCK, GLO1, GM2A, GRB2, GSK3B, GSR,
GSTA1, GSTA2, GSTA3, GSTA5, GSTM1, GSTM5, GSTP1, GSTT2, GSTT2B, HCK, HDAC8, HMGCR, HMOX1, HNF4G, HNMT, HSD11B1, HSD17B1, HSD17B11, HSP90AA1, HSP90AA4P, HSP90AB1, HSP90AB3P, HSPA8, IGF1, IGF1R,
IL2, INSR, ITGAL, ITK, JAK2, JAK3, KDR, KIF11, KIT, LCK, LCN2, LGALS3, LTA4H, MAOA, MAOB, MAP2K1, MAPK1, MAPK10, MAPK14, MAPK8, MAPKAPK2, MDM2, MET, MME, MMP12,
MMP13, MMP2, MMP3, MMP8, MMP9, MTAP, MTHFD1, NQO1, NQO2, NR1H2, NR1H3, NR1H4, NR1I2, NR1I3, NR3C1, NR3C2, OAT, PARP1, PCTP, PDE3B, PDE4B, PDE4D, PDE5A, PDK2, PDPK1,
PDPK2P, PGF, PGR, PIK3CG, PIK3R1, PIM1, PLA2G2A, PNMT, PPARA, PPARD, PPARG, PPP1CC, PPP5C, PRKACA, PRKCQ, PROCR, PSAP, PTPN1, PTPN11, PYGL, RARA, RARB, RARG, RBP4, REN,
RFK, RORA, RXRA, RXRB, S100A9, SDS, SEC14L2, SERPINA1, SETD7, SHBG, SHMT1, SOD2, SORD, SRC, SULT1E1, SULT2A1, SULT2B1, SYK, TEK, TGFB2, TGFBR1, TGM3, THRA, THRB, TNNC1,
TRAPPC3, TTPA, TTR, TYMS, VDR, WAS, XIAP, ZAP70

Gene list: PMC10230033-Table1.xlsx-The Target After de-duplication-ABL1 ABL1
Study: PMC10230033
